Compound: Kinome_1312
Species: Homo sapiens
Database: DSigDB
Evidence: kinase inhibitor profiling, Roche panel

Targets (1):
- CSF1R (colony stimulating factor 1 receptor): Ki 5.01187 nM
